# TAF1 (TATA-box binding protein associated factor 1) (part 1 of 5)

Organism: Homo sapiens
Source: TFLink, small- and large-scale evidence

Targets (15000):
FGF18, CDK14, ODAD3, ARHGAP28, WDFY1, DEUP1, CHUK, ATAD1, ZSWIM7, TIMM29, DENND3, SIL1, PDE4A, LMO1, DNAJC27, KLHL8, BBS7, SLC44A4, GSN, WWP2, RESF1, EEIG2, ZIC5, MLLT6, EXOC4,
MYL11, NAB1, BCAS4, ACADVL, HDAC6, OXSM, SPATA17, ZNF319, RBM11, TAF7, MAP3K21, KCNT1, UNC5B, FARS2, ANKRD17, TMEM130, JOSD2, TSC2, AEBP1, CENPS, MRPL45, SEMA4A, PRG4, PPID, TMEM222,
TNFSF13B, KIF27, PHF19, PIK3AP1, SLC10A3, DOCK2, POP7, TLR10, BMPR2, FAM161A, DYNLL1, HOXD12, CRNKL1, USP33, SYT14, CTH, NXF1, SLC25A17, NUMBL, ADCK1, ZNF577, TSGA10IP, TRBJ2-2P, IRF2BP1, RFX5,
PIGT, ANKS1A, LRIF1, SLC2A5, SMIM10, PABPC1, HNRNPH1, ATP2A2, MICAL2, OTUD4, SHD, TEPSIN, UPB1, ZNF781, THAP8, PRKN, PSENEN, NFU1, STX18, PRMT3, GIMAP1-GIMAP5, CRTC1, KIF11, METTL14, C19orf44,
ATP8A1, ZNF30, RAMP1, PPA1, SLC49A4, GATAD1, PUM3, MYMX, ARFGAP3, TRIL, GNG8, CLIC6, PEMT, SNX11, DERA, TRIB3, REEP4, EMC2, MEF2C, RAB15, TXNDC15, ZNF808, EXPH5, SLC2A14, PNMA8B,
IBTK, CCDC14, MYO18B, VPS18, GDI2, PCBD1, MCM5, NDUFC2, C1QTNF5, KLHDC10, SGTB, PIERCE1, ADAM11, A1CF, FAM171B, SERTAD1, ZFP37, NAT1, HESX1, FICD, PUS3, NIPSNAP1, SDCBP, UPF1, ENO2,
CDA, PLEKHA8, GABBR2, RORC, CBLC, SUPT6H, PROCA1, ZNF7, MFHAS1, ARHGEF3, HOXB7, TMSB4X, TBCA, MAP4K2, WDR54, RHBDD3, ANO7, RPL37A, UBOX5, RPL22, CAMKMT, TSHZ3, LY6E, SAMD4B, P2RX7,
NINJ2, NALCN, LYSMD4, FOXN2, NXN, REEP2, EREG, TMC8, SLC17A1, CACNA1G, CAPN2, ID4, NMNAT2, CTNNAL1, ZNF354B, CCDC71L, CEP131, TBX20, TKT, CWF19L1, FNBP1, RBKS, ZNF391, NUP62, GMEB2,
CTNND2, POLR1B, RYR3, AKAP9, NUAK1, NSG2, TCF20, LHX2, FASN, UPK3B, NKX3-2, TNNC2, RPP25, COG1, FGFR3, PPP6C, SERINC1, TNFRSF25, ARID1B, IGF1, PLCH1, THSD4, PTAFR, SBF2, CFAP97D1,
ALG10, SMAD6, SEC22A, ZNF558, SFXN2, GPR101, RARB, PIEZO1, STARD13, MSI1, DOK7, ARMC12, MICU1, SF3B4, ACTN2, TAPBPL, CWC25, STK32C, DDX19A, FGFBP3, DEMA1, DPYSL3, NAIF1, ZNF879, STRIP1,
SLC48A1, NCBP2L, FBXO41, RYR1, DCAF1, PIGW, LRRD1, CLIC3, COL1A2, ITCH, B3GNT5, ARFGEF3, NR2F6, NUP37, NBPF1, CIMIP2B, FASTKD1, DNER, NIFK, SGMS1, GAS1, PLCG1, MNS1, PCDHB2, CEP83,
RHOG, VLDLR, NES, SPACA9, SMG6, CAMK2D, ZNF177, VWA1, PANK1, H2AC1, SMYD5, CCDC39, SDK2, NLE1, INKA2, ZBED8L, PRRT2, FSTL1, FANK1, GIGYF2, CD70, SPATC1, HYPK, RRAS, TNIP1,
PRKRIP1, NCF4, PKP3, OLR1, ZNF433, SYPL1, CYP4A11, TCIRG1, USP3, SOX11, MAP7D3, FNDC8, EMP3, SS18L2, TPRG1L, HSP90AB1, RAB28, CLDN23, SLC5A3, CASP3, USP51, INPP4B, RBBP4, TBL1X, MOV10,
AP1S2, MSANTD4, NRG4, ACSM5, SHISA6, RYBP, HDGF, H4C1, UQCR11, QRFPR, SPI1, SYNGR1, LIG4, S100A2, UBQLN4, NDUFS4, SHISA9, ZYG11B, SCG2, SLC25A5, JAKMIP1, ITGB4, MOXD1, ZNF385A, CPN1,
ITSN2, CDC50B, ST3GAL6, EXOC3L1, FREY1, ARRB1, FBN3, ZNF184, TRIM71, BPNT1, AKAP7, RGS6, KLF15, SYNJ1, SCML4, ARID2, DNAAF2, SMIM43, METTL22, COPG1, TNFRSF19, SC5D, COX16, WNT5B, LRRC75A,
CPEB2, DDX56, MYBPC2, TK2, CATSPER4, FMN2, DCXR, ZFYVE1, ZNF256, FBXO9, TLK2, E2F7, NKX2-2, ERCC6L, KIFAP3, ZNF486, PDE6B, C20orf141, LARP6, SLC10A7, ALDH6A1, RAPGEF3, KCTD2, EYA3, NRBP1,
NAALADL2, NDUFAF7, HBD, PLA2G4C, USP44, PLA2G12B, EIF4EBP2, GLUL, RSAD2, AMMECR1, L2HGDH, HAUS7, MRPL20, SLAIN1, FAHD2B, CCDC88A, GGT7, TRBJ2-3, RRAGD, NDUFAF3, CLCN7, UBE2T, SPRY4, ZNF609, MMP25,
PBX4, CCDC126, UBALD2, TMEM258, LARGE1, HOMER1, NTRK1, PTPN18, APLF, SAMD13, FKBP9, CNP, DLX3, ZHX2, RADX, NUP107, TADA3, RXRA, ZNF446, TXNDC16, PCNA, BTG2, DCAF10, RMND5B, RASA2,
HNRNPA1, HNRNPA0, UGT8, PLAT, NABP1, PCDHGA9, MAN2A2, B3GALT6, E2F4, GALNT14, HCST, RASSF7, ACTR3C, SULT1A1, MAP3K4, NAE1, ACTR10, NUP210L, DTNB, C8orf48, EXOSC6, ZC3H14, HIF1A, TMEM238, GTF2H1,
PCNX4, GTF2H4, ARHGAP8, MYC, SUCNR1, TMEM248, PLTP, DPPA4, AP4M1, CCL16, ODAD4, CDON, SNX18, DOK6, PFKL, THAP3, ARHGEF16, PHF12, SERPINA10, NBPF3, ZNF805, CSRP1, SNED1, UPP2, LPAR3,
MRM3, FLACC1, TUBG1, PFKFB3, WDR35, HBG2, LHX4, DNTTIP2, KLHL6, CLSTN3, CSRNP3, LSM3, ZNF622, CUL9, LCAT, SEMA4C, ZNF133, TMEM63B, GBA1, ZNHIT2, HMX3, EIF4B, HEXD, IGLV4-60, GAP43,
NR2C2, NDUFA8, SLC30A1, PCDH12, C12orf60, SMTN, MED1, FBXO46, MC5R, PTPRG, NTAN1, MSC, ARHGEF18, NUP43, TRIM27, GDNF, KCNQ5, NUP188, SLC18A2, ANK2, ZNF528, AKAP13, EXOC6, CD1D, GYS1,
TLCD3B, NHSL1, PKD2L2, CCND1, B4GALT3, CLDND2, CNIH2, FEZ1, YBEY, ANAPC13, DDX10, INTS11, ZFP91, FAXDC2, LEPROT, RPL28, ENHO, RCC2, GLS, CPAMD8, TOGARAM1, ZNF169, EI24, ELN, FOSL1,
MXRA7, METTL4, RAMAC, CASK, STT3A, IRF3, ZNF880, RPL3L, ADGRG6, SRSF6, EGFL7, IQCN, CP, ZNF419, LTN1, POLR1C, CHMP5, RFC3, CCZ1B, CYB5R3, TCFL5, MYLK, P4HA1, FLYWCH1, POU2AF1,
WDR3, C11orf96, IPMK, ELOVL1, BDKRB2, FOCAD, PBXIP1, PEPD, FAM167B, PARP4, ALAD, TAF1, STK38, DNAH2, CBARP, RPP38, ITPR1, ERCC2, CNN1, CHIT1, CDHR3, SRA1, TAF9B, AMDHD1, SMAD1,
ATP5PB, ARFGEF1, BCL9L, HSPB6, C9orf43, MICAL1, AIF1, ADH6, ELAVL2, NSRP1, UBE2F-SCLY, C12orf56, CPM, ADAM9, HRCT1, LINGO1, MCM8, CA13, IRX3, TTC7A, BRCC3, DCPS, SERINC3, F5, NUDT21,
PNPLA4, RICTOR, TANC1, DR1, TIMM13, PLEKHM2, SETMAR, MYPOP, SBK2, SULT6B1, LTO1, RITA1, CDC25C, SPAG6, PLK2, GFRA2, MREG, SETD1A, SOBP, RARS1, ST8SIA6, KCNQ2, INSYN2B, KDR, RAPGEF1,
CYP3A5, GFAP, CLEC11A, CDC20, ZNF229, TOMM70, TSPAN7, ZNF726, TBC1D2, TNPO1, BOC, TAF9, GSTM3, CDO1, NCKIPSD, HSPA12B, ZNF445, SLC39A13, BAG1, RBM4B, TLR6, IGKV3-20, PRR34, ABCB10, ZNF45,
RPS6KB1, WWP1, STEAP1B, EXOC1, PKM, ARMH4, CDC42BPG, ERAL1, CENPVL3, SNX17, DVL1, RNF14, DBI, YWHAH, MARF1, TM2D3, MATK, GPATCH4, LMCD1, HPF1, DHFR, HAVCR2, EIF3L, ATP6V0A2, GABRQ,
UBQLN2, SPATA33, ACSF2, CTNND1, ACTL6A, C12orf42, EXOSC8, VPS54, PCDH20, PDIK1L, ERCC1, ATG10, STIM1, KLRG2, EFCC1, TTC31, RUNX1, ZFP30, DCDC2, NACC1, IMMP2L, EYA4, SHC4, C5orf47, RYR2,
CAPG, FAM78B, FCGR2A, NFIC, NXT1, ATP13A4, SLC17A2, ZBTB47, TNFRSF6B, RABL2A, SFT2D1, HOXA7, ARHGEF15, INPPL1, N4BP2L2, SYTL3, CCDC150, PARVB, NFKBIZ, SNTG2, UTP4, WDR93, PGS1, SFMBT2, TH,
FER1L5, KCNH8, MISO1, ZMAT1, ZCCHC10, CST3, AUTS2, AHCYL2, RRAGB, FAM20C, SLC68A1, BTN2A1, TXNL1, KANSL2, LIPA, SNN, TMEM35B, ACSL4, ZNF292, PRSS51, RPE, MRS2, ZNF677, POPDC3, NECTIN2,
ZNF431, SPATS2L, ROBO3, SEPTIN8, EPHX2, NME1, PPP2R5C, ANKFY1, NBPF26, HSPA6, SLC17A3, MGA, CHD6, NKX2-6, CEP72, NR1H2, CCDC80, PPP1R1C, MTURN, CXCL3, PEX3, ENTREP2, APP, TEX38, FOXN3,
AJM1, HYCC2, ZNF28, ABTB3, NKAIN2, ASPN, PHC2, FEM1A, SOCS5, STT3B, RPL23, PWWP3B, CRYGC, SRP9, CIAO2A, CCDC18, R3HCC1L, STXBP1, PIGL, DLG4, NUP50, MAU2, FAM13C, YPEL5, RAB25,
C1QTNF2, TMCO1, FKBP4, GPR50, SORCS3, LGR6, DNAJB9, SNU13, FREM1, SCAND1, CUL2, KIAA1191, COL22A1, SLC6A6, PDGFA, TMPRSS3, AAK1, SYT6, TRAJ24, AARS1, TDRD7, CYP2C8, ULBP2, OLA1, RBM48,
FA2H, DPM3, AS3MT, TNFRSF9, TSPAN12, BCL7A, ZNF43, KIAA1614, RNF113A, SULT1A2, EFNB2, KIRREL1, EIF2B1, TSHR, AGXT, FXYD1, MEST, SDHB, CLYBL, ORMDL3, SNW1, B4GALNT4, PDE3A, GNG10, FBXO21,
CDKL4, MEF2B, RTN3, TIMP1, RGS7BP, MTMR12, MAFF, PPM1A, LRRC7, IQCJ-SCHIP1, LFNG, TRIM11, TMEM209, LSM12, CRH, RPEL1, LRCH4, ZBTB8B, GPR141, SLCO4C1, PLOD1, HEBP1, PIP4K2A, TMEM184B, NDST3,
SNAPC1, USP43, ZSCAN5A, FAM221B, NNMT, PPM1H, CHCHD3, NOS3, EDF1, ZSWIM1, RPL10, SANBR, THRB, NR3C2, FLAD1, MYB, PARS2, CCL2, MATN2, STX5, DMRT2, PIP4P1, OPRD1, FRY, GID8,
LPAR1, C6orf62, ZNF511, GABARAPL1, SPOPL, CLN6, GTPBP2, ZNF101, COL7A1, TENT5A, ERMAP, ZNF106, NDUFA9, EMILIN2, IFRD2, MAFA, SMNDC1, SOCS3, VCP, ASXL3, ACOT1, SPINT1, UTP15, GRN, LMAN2,
TMEM106C, IL40, PADI2, MAP2K5, CCDC117, THG1L, RPL36AL, PRAG1, GDPD1, RASSF2, CAMK1, SACK1D, BRWD3, GRIK4, EXOSC7, ZNF414, TIGD6, FAM219A, LSG1, FYN, PCSK1N, CCNE1, FAM133B, PALB2, FLI1,
HDAC3, RPL7A, SAXO1, ZNF593, TLCD2, RPLP1, EPHA4, CILP2, SLC16A6, ZNF19, NDUFS6, ENTPD7, NAAA, HDHD2, PMM2, OTULIN, ERH, TMEM116, EFCAB6, ZNF709, COPS3, PHF11, PHTF2, ROBO2, ACOT7,
INPP5K, TFPI, CD19, HFE, PFN2, PARP15, SCRT1, TMEM161B, DOCK11, COX5A, ATP6V1B2, CFAP90, TDH, SAA4, GCM2, METTL17, WIPF1, ARMH1, CTTNBP2, HRH3, RPL3, PRR15, FHDC1, FAM135A, CREB3L1,
PCIF1, TMEM50B, AK3, PPARA, TMEM25, DDRGK1, AKIRIN1, LMF1, HNRNPK, SPIRE1, ZBTB40, ARHGAP23, DUSP5, AKIP1, NEBL, MZF1, ASH1L, RCSD1, INTS1, PEAK1, TRIM52, SRSF3, TRAK1, ZNF578, ETNK1,
DCTPP1, ATG101, SERPINF1, SLC9A2, PCMT1, DSEL, MMP16, VPS28, DCTN3, ATRNL1, WBP1, ATIC, ERVMER34-1, ECT2L, KRT7, PPP1CA, TSNAXIP1, FANCA, DNAJC14, PPP1R13B, EFCAB7, DGKZ, TPMT, DPYSL4, TOP2A,
TRAF2, OPN3, APEX1, NUDT12, MRPL38, SLC35F5, BTF3, SSC5D, EPC2, PSTK, MYO9B, MOB4, TPM4, C16orf89, IQCE, CCDC59, HTR1D, PUF60, RNF167, B4GALT7, SPEF1, CLPB, GNG3, ANOS1, USP53,
HOXA6, PTGFRN, MT1H, NPR2, TRAPPC9, CRTC2, DOC2A, RSBN1L, NOSIP, TTC7B, TBC1D9B, RIOX2, WDR6, NAGPA, NOX5, NDUFS3, HMOX1, PEG3, COX17, C2orf69, TRIM62, PTPRK, CST9, ALOX5, ATXN2,
TAT, CCDC8, TSPAN19, ABI1, ANKRD13C, GSTZ1, ACER2, MSL1, KIF2C, PHIP, E2F8, XRCC2, CACUL1, DPPA2, ITK, SVIP, SPAG4, ST8SIA1, PCBP4, TRIM65, DYNC2I1, DYNLT3, ZNF22, TMEM45A, ATP6V0E1,
TRPM2, ZNF570, HYAL1, TTC39A, PTPRN2, RASGRF1, ZSCAN23, MAT2A, NPTN, SOX1, E2F3, ATP2B2, ZNF621, C4orf33, NAP1L1, ARG2, TBX18, ILRUN, F13B, ARHGAP45, FURIN, BYSL, FAM43A, PLCXD1, SMIM7,
KCNE2, MAP4K4, BPTF, CPNE5, N4BP3, SEC61G, MDM2, MAT1A, ATP5PF, IL27RA, NKIRAS1, PLPP3, UCP3, ZNF786, C8A, TJAP1, FAM107B, TEAD3, SMC5, LEF1, WDR83OS, BBC3, ACO2, SDS, DYNLRB2,
MYORG, ERI1, IVNS1ABP, ATF1, WAC, EPS8L1, ATOH7, ZNF134, CERK, CDIN1, TMEM185B, DEPDC4, TMEM170B, FBXO32, WNK1, SCN4A, HRH1, DENND5A, ZNF282, ZNF790, CXorf58, PPP1R14C, HBE1, ZNF562, RBCK1,
ABHD8, PLXNB2, ZNF398, CFAP68, NRXN2, CARD9, RPL17-C18orf32, CHIC2, HNRNPM, F8, SEPTIN1, MRTFA, THOC5, CNOT4, ETAA1, TRAPPC6B, NME4, KDELR3, XK, ILDR2, SLC25A10, FBXL20, FLRT2, SLC6A13, FSCN1,
QTRT1, NEDD4L, RHAG, MEX3A, GPC5, SNRPN, MAPK4, RDH14, CLVS1, CHCHD10, PTP4A3, SERINC2, PTTG1IP, ARF6, USP6NL, DNAJC9, ZBTB3, TBC1D10C, TOP1, PCED1A, PSMD1, ZNF852, FLYWCH2, AIPL1, SOX2,
NOL10, RAD54B, TRBV9, RBM25, SLC7A1, NCF2, KLHL11, TREX1, SNX3, TMEM145, STAP2, PDZD9, KYAT1, YWHAZ, UBN2, SLC35G1, DNPEP, SYT7, SERP2, ZNF354A, TXN, INSIG2, MIXL1, PAK3, IRX4,
BSN, MME, DHX30, IGLV6-57, LCLAT1, TGFB3, RHPN2, TMEM187, ABL1, LRRC3C, CDHR5, NRDC, ZNF160, PHOSPHO1, IGF2BP1, SSMEM1, GPC1, PNPO, SRP14, STYX, PCBD2, ITPK1, KCNK13, ZKSCAN1, LRSAM1,
RFC5, SMAD3, GNAT1, S100A14, SMAP1, CNTD1, CASTOR1, SEPTIN11, SLC9A6, KLF5, LBX2, SERTAD4, CERCAM, NET1, CXCL8, PCGF3, ATXN7L3B, CLDN10, HTR7, VRTN, SEMA6C, STMN3, MS4A13, TTBK2, CHIC1,
CEP128, SPNS2, CCDC110, SPMAP2L, YIPF6, PIK3IP1, GALNT18, MAML2, PASD1, HECTD3, TMSB4Y, FCHSD2, EIF2S2, VEZT, M1AP, NOM1, BHLHA9, IL17D, VPS36, HSH2D, SPG11, HEG1, ZNF335, TRO, RINL,
AP1AR, PALS1, DDIAS, EIF4E1B, NDUFAB1, NDST2, PMAIP1, TP53RK, RAD9B, UGT2A3, HECA, PTGES2, FGF22, SLC22A7, SEMA3E, OSBPL2, RASIP1, PABPC5, CT55, NPDC1, FAM174B, REEP1, GTF2E1, RENBP, FRMD8,
FBXL16, MKLN1, AFF3, EIF1, ASAP3, MYD88, NEK9, CSF2, GNPAT, UNC79, WASHC3, RAG1, MAG, MSANTD2, COCH, KLC4, TMEM91, WWTR1, NKAP, PKHD1, SLC30A5, MCUB, MTRF1L, GPX8, FAM131A,
MBLAC1, GSKIP, H1-2, ERBB2, GALK1, PTGER1, CUX1, PPIE, FAM228B, CPNE9, GALNT7, TUBA1C, GHR, VIPR2, PBK, EPB41L2, BCO2, MAK, PPM1K, IFT57, CCDC50, SLC25A15, GNAI2, GPT2, IL16,
RPS6KC1, ANKRD39, AFMID, PLP2, COL18A1, ZBTB43, TMEM259, GOSR2, BORCS6, ZFP14, ACTR8, SEC61A1, ATP6V0C, RMND1, PKIB, CCDC83, RAB12, TUBGCP5, RPL35, DPH7, ZNF766, RGS3, ZDHHC24, DNAJB4, FAM124B,
EGLN2, MICOS10, SOX17, PSMB9, MEIG1, COX6C, CFHR5, NCKAP5L, GTF2A2, ADAMTS16, DTNBP1, MMADHC, CTHRC1, UNC119B, DNAJC6, YPEL3, GAB2, TCTN2, BMI1, MTX1, RPS25, LILRB1, DUSP7, FANCG, OIT3,
MC4R, RTN4, LMAN1, PACC1, ALDOC, SH2D6, XRCC5, ACTA2, MDH1B, ANKAR, HDAC8, CARD14, SERPINB9, SLC17A7, TADA1, PGBD5, TECPR2, MAP3K5, GMPPB, TSC22D3, OFD1, GSDME, AJUBA, COX10, SOX15,
CLDN3, TMEM129, CLEC16A, CWC22, PFN4, CNKSR3, ANKK1, PPM1G, DDX59, CACNB4, RADIL, TMEM8B, WNT11, TZMP1, DMC1, ZNF223, NUTF2, DLGAP1, TTC6, NR4A3, KIF5B, TIPRL, PRDM16, BNIP2, RGP1,
JMJD7, HMX2, IGHD5-12, FSTL5, STRAP, OCIAD1, MIF, ZNF689, CEMP1, ZNF490, TDRD10, TLE2, FRMD4B, GPS2, KIF1A, SCN1B, MUS81, FNDC11, PROCR, TPX2, CD53, CHMP1B, IL1R1, SF3B5, KIF21B,
GPHRA, PPP2R5B, GALR1, CHST14, FAXC, XDH, TXNDC12, C1GALT1C1, MARK4, FOXC2, NCDN, GTPBP10, CTBS, ZNF230, RAC3, PUM1, VHL, KCNK2, DLG5, ASTE1, BRD3OS, SAMHD1, ARRDC1, UGGT2, CCZ1,
HDX, GFPT1, KIF22, CLK3, F2RL1, SOCS6, ZRANB2, AAR2, ZNF440, MPEG1, HASPIN, ANKRD16, PITPNM2, DDX60L, ZNF583, CYP2A6, SIAE, WBP2, UBA6, TMBIM1, PHF14, MAMDC2, BRME1, ZMYND8, CRISPLD2,
RALYL, ULK3, TSR2, ARPC5L, SYT5, MR1, FOXJ3, SARDH, TMEM47, MEX3C, RHOBTB3, UBE4A, ZNF207, ARHGAP42, ZNF525, KCNJ4, MYO5C, MTUS2, BHLHA15, RHOD, MBD6, GMPPA, CHCHD1, TAF5, ZNF610,
ELP4, GOSR1, PRR7, GSAP, BRSK1, MIIP, CYP51A1, WARS2, RBM10, BMP4, RPL17, TAX1BP3, COPS7B, PAX6, TMEM120B, SH3KBP1, SEZ6, MTM1, ABCA3, BORCS7, TNFAIP1, MORN2, GPR88, KLHL12, SH2D3C,
CPT2, FMO4, RUNX2, NECAB2, FZD8, FBXL15, NEK4, TAF10, PAK1IP1, DCLRE1A, TPPP, C12orf57, RNF121, AMDHD2, LSM7, SECISBP2, SMIM10L2A, ATP5ME, SEMA3F, SP110, DZIP3, GOLGA8A, RBL1, PLAU, KLF6,
HDAC10, LRRC71, HOMER3, SUPT7L, CPLANE2, MON1A, ZBTB37, PCDHB5, GRINA, PLEKHF2, EPHX1, GLT8D2, RAD23B, WASF2, ADGRF1, CRIPT, BAHCC1, HEATR1, SNX14, SPC24, LAT, ICMT, PCSK1, SESN3, ARK2N,
C11orf91, SCD5, AFG2B, ZWINT, TMTC1, POLR3K, SLC9A8, RAB3B, PCGF6, TUT1, ENTPD3, PRELP, DSTN, GLIS2, CYBB, RSPO4, TIMM23, NOL7, CARM1, GBGT1, HYOU1, CYFIP1, TBC1D24, MGST3, NHSL2,
ANGPT1, PTP4A1, SNRNP27, SELENOP, TUBD1, SPATA2L, C6orf58, FHIP2B, CR1L, AASDH, KCNN4, RALGAPA1, GDPD3, CYBA, FKBP2, LAMP1, BMF, TP63, HEXA, GARNL3, F2R, PDGFC, HACE1, ATP5F1E, DGKB,
ZFR, PCSK7, RAB34, DYRK1B, SH3BGRL2, CDC6, METTL3, ZER1, BBX, HDIP1, FBXL19, FGR, PPIB, AFAP1, NEGR1, TERT, FGGY, SFXN3, RBSN, ASIC4, AGL, PRSS48, TMEM255A, CA5A, ZNF316,
SUZ12, C19orf25, IARS2, MICOS10-NBL1, GNB1L, TCAIM, SPA17, CENPK, CDKN2A, BTG1, VKORC1, H6PD, SKAP2, ISLR2, FKBP14, CSRP2, EDC3, DIRAS1, PSPH, POU2AF3, MSRB2, GARRE1, ZNF14, MMD, HAO1,
MICU2, SNX20, ZNF691, FRMPD4, CYBC1, SORL1, PLD2, DOK4, AGO1, AKT1, KAT2A, ITPKB, TRIM15, MGAT1, CHRNB1, GLTP, CDKL5, FAT1, PAH, ZC2HC1C, CCT6B, HADH, KCTD14, SLC35F6, IFT74,
RCN1, SLC25A22, PPM1J, TSNAX, EIF4A2, NEIL1, PITPNB, APBB1IP, LYRM9, RRAGA, RAP1GAP2, ZFP82, SLC25A30, PCDHB4, GPRASP2, EXO1, POLR2J2, LCA5, GABRA1, LAMP2, INHBE, TPBG, SFPQ, SLC25A38, RRAS2,
CMTM7, PSMD4, FOXK2, SALL2, CCDC183, NXT2, FOXL2, GLYR1, ABRAXAS1, TRDMT1, BET1, ZFAT, SLFN12, ARL6IP6, CD79A, ADGRL2, LAT2, FBXO25, DIS3, SACK1A, ARPC2, MGAT5B, WNT3, TENT5B, CFAP44,
FSBP, TTC12, FAM133A, PI4K2A, TRABD2A, FGF16, SLBP, SIRPA, ATP6V0B, LPCAT1, EXOSC1, ZBTB26, TREX2, NTNG1, MRAP2, BLVRA, CACNG8, ESPNL, WT1, FOXN4, CKAP2, ANK3, RSF1, SDR16C5, RNF166,
OBSCN-AS1, NNT, RAB3C, PSMC5, CLINT1, ZNF544, ASGR2, CCS, ACOX2, PDRG1, SORBS2, B3GALT2, ACOT2, FRAS1, ZMYM3, SLC7A11, ZC3H11A, SFMBT1, IRF2BP2, NDUFAF6, MBNL2, SLIT2, CPLX2, TRBJ2-6, LIME1,
CTDSP1, HINFP, NECAP2, GPM6A, KCNJ10, TFEB, CFL1, ITGA9, CSDE1, AGMAT, RABAC1, KIAA1958, LDAF1, GCLM, TMEM98, CDKAL1, HOXC13, HEATR3, WDR49, CLN3, DAPK3, KLHL17, SDHD, FNDC3B, RNF2,
ATP1B3, RAB3GAP2, NKD2, AQP8, CMBL, CAP2, BRD2, AGTPBP1, MPLKIP, NOL11, SKA3, EIF4ENIF1, RCCD1, APOL2, ZNF706, HIP1R, CD226, PPP1R14B, CEP104, QRSL1, PPP1R3E, RCAN2, NDC1, PRC1, AKAP8,
HUNK, HAND1, NUP210, SELENOF, ANAPC16, C17orf67, GORAB, GALNT11, ZNF543, PLXNA4, GDAP2, TSPAN4, CFAP300, SNAI3, CEBPZ, TIPIN, PSTPIP2, BNC2, AGBL5, MAFB, PRPF19, SACK1G, ANXA2, CLP1, BDP1,
ZNF500, SPNS1, EFHC2, MRPL30, ACTR1A, TOMM34, AHI1, CCT5, SERP1, SAE1, ZNF181, EEF2K, CENPB, BOD1L1, STX10, NRP1, MAOB, P2RX4, SLC29A1, SH2B1, AP2A1, AXIN2, LASP1, TPRN, GLRA3,
PRPF8, ZMYND11, SMAD7, PXMP2, RBP7, RNFT2, TMEM240, CELF4, MDM4, TRAJ54, DHX16, EXTL3, NGF, RECQL5, CHRDL2, TOP6BL, MTHFD2, COL6A2, OTX2, CNR1, C3, ZNF761, DPAGT1, GUSB, DSG2,
VKORC1L1, COL19A1, BCAR3, DPP4, SLC6A8, ZNF658, MAP1LC3B, MAP3K12, IRF4, CLUH, MRPL49, TP53, RUMY1, NOP10, UQCRC2, COQ10B, MDC1, SUPT20H, HSD17B7, ZSCAN30, TNFSF13, AVPI1, SYNDIG1, UFSP1, NIPAL1,
CFAP61, TBCE, PROSER1, KDM5A, GNPTG, PDS5B, PRDM2, THBS4, DERL1, MRPL47, LRRC9, STARD7, TP53I13, HARS1, VIL1, LOC730098, TERF2IP, DHRS7, CALM3, IARS1, TRIM23, MTF1, ASCC1, SYT13, VDAC1,
KLK10, FOXRED2, CD99L2, ZNF345, SLCO2A1, MFSD1, RNF24, ZNF530, PPP1R10, RPP14, GSTP1, KIF13A, ZNF576, GPR22, CD58, TMEM247, FBXO43, THOC1, CPNE2, ALG11, TOPORS, LNP1, FUZ, FIS1, KNDC1,
PHPT1, SYT3, AFM, INO80B-WBP1, SIPA1L1, LTF, NNAT, ZNF605, CD302, APEX2, PNRC1, FUS, RAB24, TAF5L, AP1M2, FGF12, PPP3CA, TYROBP, DHRS4L2, ZDHHC4, SEMA6D, SH3GLB1, MET, SLC6A17, LGALS1,
ABCG2, SLC6A14, ARHGEF6, ST6GALNAC6, ACADM, AGBL3, NR1H4, ZNF451, RXRB, NCAPH2, UNKL, GRIPAP1, TESC, POFUT1, MOGAT3, HDAC9, H2BC13, CNST, SUB1, HMGA1, NR1H3, C2CD4A, RNF32, TRIM16, PWWP2A,
ABCF2, ENTPD6, TMEM74, SSTR4, H2AC20, RTN4RL1, CACNA1F, TMEM229A, ACY1, HCFC1, ZNF483, SH3BGR, ZNF304, EN2, TCEAL8, SASH3, SLC25A21, TMEM181, HS3ST3B1, ART4, DEDD2, TICRR, ZSCAN1, GUK1, CA8,
TNFRSF17, AKR1B10, AGK, RCC1, FGL2, RHOBTB2, PFAS, TENT4A, ADAMTSL5, ITPKA, SLC6A3, SLFN13, RGS19, ZNF519, PSMB4, HIF3A, SPDYC, TUT4, MRPS18A, ZC3H12C, PRMT7, ZFP3, XPR1, ST6GAL1, KMT2B,
MORN3, STAG2, GRIA3, KCNIP2, MEFV, ZPR1, CLPX, ZNF713, RPS8, APOA1, CRCP, GTF2H5, POMZP3, E4F1, SMARCA1, CDK9, F11R, TTYH3, PRRT1, RXFP4, MBOAT7, ZSWIM9, ST6GALNAC1, ECI2, HTR5A,
MTFP1, PCDHGB4, MACC1, TMEM115, NUP35, CELF2, CAB39, ITGAX, NFYA, GARIN2, MBOAT2, NCAPG2, QTMAN, CCDC137, GPR157, SUN5, WARS1, SELENOM, KIAA1549, SLC26A1, FER, MYO1D, ADPRHL1, ITGB3, GPBAR1,
SEL1L, YOD1, TMEM186, ZBTB5, KLRC2, PLXDC1, PIGO, PARP1, EIF4G3, PIGM, SND1, CCNC, NME2, WDR19, LDLRAD3, INAVA, DRD1, IST1, PROK2, SCMH1, HCN3, SART3, AARSD1, NT5DC1, ABHD14A-ACY1,
COL9A3, HEXIM2, GAREM2, PAM, CPTP, ARHGEF19, RPS7, ING2, HELLS, ILKAP, PANX2, VAV3, ECSIT, ACTN1, IGFBP4, CCDC61, PTRH1, PDCD2, KCTD7, URB1, GPR17, CFAP65, TSPAN33, MCPH1, TTF2,
SNAP91, ENKUR, EIF1B, SCAMP4, VPS41, TNIP3, EDN1, HGS, MTX3, GYS2, SYNE1, MAMLD1, PRPF40B, IQGAP3, EEFSEC, PURB, AHSG, RAB31, WHRN, GBP3, NXPH3, MTAP, TOM1L1, TMEM216, MYT1L,
CPOX, RAB6B, LARP1B, APOH, ENO3, SCAF11, DENND11, CNNM3, DNASE2, TSPAN9, BTN2A2, DHX36, GSTM2, NOAZFP, TMEM266, UGT1A1, PVR, KCNJ6, TAGLN3, WDR4, MTERF2, TMEM147, RNMT, DCC, ITGA11,
ELL2, REM2, LAPTM5, BTC, NIF3L1, ACTRT3, ZNF286B, PPP2CA, NFE2L1, SLC30A4, SLC39A1, HACL2, LYL1, ABCA2, HLA-DRB5, CASTOR3P, SMPDL3A, NRXN3, CDK7, PLEKHM1, SLC20A1, MST1, TCP1, ATP6V1F, SPICE1,
RSPO3, RBP1, DOLK, MBOAT1, F2RL2, DNAJC12, ACBD3, GP6, DBP, TPM3, RNF43, PRELID3B, AMIGO3, RPL37, ABCG1, EPS15, COPS5, RNF180, ZNF326, GLB1L3, NTSR1, SPG7, SLC16A2, DEPDC5, NDFIP2,
CMC4, ALMS1, CT62, SIRAL1, RFWD3, GPR37L1, ZDHHC5, GPR156, GNAT2, HSD17B14, PRNP, GLRX5, SLPI, DAB1, PSMG1, ERG28, CCNJL, ATOH8, LPIN3, STIL, BACH1, CNBP, CCDC174, CUTC, CNNM2,
ZSWIM4, SBK3, TM4SF19, COPS2, DACH2, ZBTB9, MYO1G, AKT2, MS4A1, TOMM7, MPST, ZNF675, NGDN, RHEX, UBL5, RBM15B, PHB1, FGD1, RIDA, PAQR9, TNPO3, ATOSA, BRCA1, IGFBP3, TPST2,
EEF1G, METTL6, IPO7, ZBED3, LTK, ZNF20, TNK1, RPP21, AURKA, ABCA5, R3HDM2, TRIM45, FNIP1, ZNF771, PCNX2, ABCC12, DIS3L, SAMD14, NEURL1, AUP1, VDAC2, VARS1, GMIP, SMTNL2, SSH2,
ABLIM3, STPG1, APOL1, ZNF763, MAP4K5, ARHGAP44, PSMD10, SAPCD1, ADPRS, CCNDBP1, DIRAS2, THAP10, SESN1, XIAP, MFSD11, SLC25A33, RBAK, ABT1, H2AC25, TENT4B, EEPD1, MAP2K6, ID1, PHLDA1, PLA2R1,
TAOK3, OVOL1, ULK4, MPI, UBE2E3, GNG5, SLC25A1, IFT46, LONRF1, MYOF, ZNF488, PNRC2, ZFAND2B, SPTBN4, BLOC1S4, KRT222, GUCY1A2, NAP1L4, NUP54, CARD16, ZNF442, PPIH, PCCA, STAR, ACMSD,
CSRNP1, MEF2A, HJURP, SCAND3, ANO5, ZNF385C, SS18L1, ZNF396, SPR, WDR47, PCYOX1L, NECAB1, PNKP, RCOR1, MAPRE2, TRAPPC5, CYB5B, DICER1, TMEM192, NCSTN, CAB39L, C22orf23, TLN1, TMEM219, BFAR,
PMF1, SLC4A1AP, ALG3, ADAM12, SAP30BP, MEOX2, DIAPH1, NRARP, WDR53, ANKRD6, CELF3, UBA2, NKX2-3, TUBGCP2, TDRD6, PTPN7, TMEM204, CDKN2C, ZNF322, EP400P1, EBF1, GRB14, CCDC102B, RBFOX2, SCT,
ZNF385B, NR3C1, KCTD21, EBPL, MIX23, OST4, PRXL2A, RPAP3, ZNF185, PPME1, TRGV1, PPIF, CYP39A1, SH2D3A, SLC66A3, UBE4B, CFDP1, NUDCD1, PGCKA1, MOSPD2, ID2, EMB, POLR2E, TMEM185A, BRPF3,
TNFRSF10D, ANTXR2, SMG7, CTNNA1, ZFP28, TCN2, SOX12, SRI, MED9, PLA2G4A, ATP8B4, DGKG, ZC2HC1A, ZNF710, SMARCC2, SARS1, BMP8A, CDK11A, ATG3, GSTA4, HINT2, MOSPD1, CFD, INSM2, DAP3,
SLC2A3, ARHGEF10, POC5, CGRRF1, CD59, GNPDA2, PLAAT3, C1orf167, ARTN, GAB1, AMN, C15orf40, RBMX, N4BP2L1, COX7C, GRHPR, SERPINE2, MRPL27, SIRT1, SHROOM2, APOC2, OSBPL1A, DLST, MLEC, PPM1B,
FOXO4, SUPT3H, AQP5, ERICH6, C2CD5, NRIP1, ZMYM5, PDZD11, MOCS2, ZNF823, KDM3A, AXDND1, CLTA, ATF4, SELENON, CHD9, PAK5, ZMYM1, OSR1, CACNB3, DCHS1, XRCC3, A1BG, C1orf116, BCL2L13,
MXD4, KLHL26, RFXAP, SYTL2, PASK, PGAP4, LTB4R2, SKIC3, MUCL1, LRRC20, WSCD2, GRTP1, ZNF205, DNAJC19, ZNF667, USP9X, MBD4, ZNF836, TRPC4AP, CC2D1A, NUCLEOLIN, RPS2, CAPZA2, TRMT61A, FGF1,
COMMD2, NSDHL, MLST8, CSPP1, TGIF2, VWA3B, SIRT3, SAMD4A, BUB1B, NRK, LHFPL4, UPF2, SSH3, SERTAD2, TBC1D1, CASD1, PYROXD1, MRPL9, SALL4, PRIMPOL, VPS53, CES1, ZNF226, SGSM1, USP8,
FDPS, SPPL2B, WDR62, PDZD8, PRPSAP1, ATP5MF-PTCD1, SMIM26, UBXN6, ARHGAP19, FXN, AIDA, ITGA7, CATSPERG, FANCB, MTMR4, AIRIM, C5orf52, PHAX, VARS2, GFER, SYS1-DBNDD2, CEP295, DCP1B, PPFIA3, GALNT16,
GIPC1, GRAMD1A, XYLT2, ZNF816, STAG3, TMEM255B, HOXA10, CIAO3, LOXHD1, PRICKLE4, EFTUD2, C9orf78, GCC2, TADA2B, MARCHF6, NONO, ATG9B, UBALD1, AVL9, GABARAP, ZNF142, PES1, SV2A, RAB37, EIF4H,
ARX, PSORS1C1, PLBD2, CALN1, PPP4R3A, PI16, HFM1, MPP3, PAF1, BRCA2, KLHL24, ARPP19, CENPF, DPH3, DGKK, IGSF9, ARHGDIB, NPC1, CDC42BPA, UQCR10, PRRT3, MIER3, KCNJ5, PLD5, MACO1,
SHB, IL17RE, TCERG1L, TPH2, MPP4, TSPYL5, CD84, PAX5, NOL4L, CREBBP, ZNF846, DPY19L4, PPP1R12B, HES7, TRBJ2-1, TBC1D10B, CALM2, PISD, FBXW11, RAD9A, SLAMF7, FBRS, SLC6A1, CYP4F12, ALAS1,
MAMDC4, VSIG8, RND3, COQ9, ZNF571, OMP, PELI1, SEMA3A, SLFN12L, JUN, HACL1, TMEM51, WHAMM, BAG6, CDC42EP2, ORC6, ITPKC, CD8A, SOX9, NLRP14, CYB5D2, NME5, RPL14, KCND2, SMARCA2,
ZNF213, MTIF2, HSF4, BLTP2, VASN, BRINP1, MSI2, CKAP2L, MPDU1, AKR1E2, TMEM203, COPS6, CD99, FMO5, SHROOM4, MIB2, RTBDN, GMPR2, NOA1, USP1, TMEM138, XRN1, MAD2L1BP, CDH15, TNFRSF21,
KANK3, ZCCHC9, ZNF121, ESYT3, WNT7A, EXOSC5, NAB2, IL12RB1, LRRC52, DIP2C, DCAF4, UBE2G2, TOR2A, BIRC6, CD164, TAP2, TOMM40L, MED21, TNK2, CCDC69, CD37, SAT1, CLNS1A, RPF1, CRACD,
LOC100505841, ERBIN, SNPH, RNF187, FAM76B, NLRP1, MAPK14, DNAI3, TMEM208, C22orf15, PSEN2, ELMOD2, TTC13, NMNAT3, ARMH3, RHBDD2, SCNN1G, PIGF, RPS3A, CDV3, NRAS, ZNF526, CNBD2, FUNDC2, PAGR1,
PICALM, CPNE7, TIE1, PBX1, PIM3, ROM1, RASGRP1, MBLAC2, CFAP69, PPP2R1A, EEA1, CRIM1, SLC25A42, NOP9, JMJD6, SPTBN2, HS3ST4, DRC12, STON1, PCDH8, ICAM1, CFAP92, RBM43, UEVLD, CCER1
